Organism: Homo sapiens
Source: HGNC gene groups

Receptor kainate type subunits (5):
GRIK1, GRIK2, GRIK3, GRIK4, GRIK5

Receptor AMPA type subunits (4):
GRIA1, GRIA2, GRIA3, GRIA4

Receptor NMDA type subunits (7):
GRIN2D, GRIN2C, GRIN1, GRIN3B, GRIN3A, GRIN2B, GRIN2A

Receptor delta type subunits (2):
GRID1, GRID2

Gene group: Glutamate ionotropic receptors (GRI)
The ability of synapses to modify their synaptic strength in response to activity is a fundamental property of the nervous system and may be an essential component of learning and memory. There are four classes of ionotropic glutamate receptors, namely NMDA receptor, AMPA receptor, Delta receptor and kainate receptors. They are believed to play critical roles in synaptic plasticity. At many synapses in the brain, transient activation of NMDA receptors leads to a persistent modification in the strength of synaptic transmission mediated by AMPA receptors and kainate receptors can act as the induction trigger for long-term changes in synaptic transmission.
Identifier: HGNC group 284
Parent terms: subgroup of Glutamate receptors; subgroup of Ligand gated ion channels
Child terms with annotated genes: Glutamate ionotropic receptor kainate type subunits (GRIK) (5); Glutamate ionotropic receptor AMPA type subunits (GRIA) (4); Glutamate ionotropic receptor NMDA type subunits (GRIN) (7); Glutamate ionotropic receptor delta type subunits (GRID) (2)
